Organism: Homo sapiens
Source: Enrichr library Rare Diseases AutoRIF Gene Lists
Set type: genes associated with a disease
Resource: https://amp.pharm.mssm.edu/geneshot/

Genes (21):
- CCS (copper chaperone for superoxide dismutase)
- TSC1 (TSC complex subunit 1)
- HES1 (hes family bHLH transcription factor 1)
- PKD1 (polycystin 1, transient receptor potential channel interacting)
- CEACAM5 (CEA cell adhesion molecule 5)
- DPT (dermatopontin)
- MUC1 (mucin 1, cell surface associated)
- PKHD1 (PKHD1 ciliary IPT domain containing fibrocystin/polyductin)
- SOX9 (SRY-box transcription factor 9)
- MKI67 (marker of proliferation Ki-67)
- IHH (Indian hedgehog signaling molecule)
- CD34 (CD34 molecule)
- CDX2 (caudal type homeobox 2)
- AFP (alpha fetoprotein)
- ABO (ABO, alpha 1-3-N-acetylgalactosaminyltransferase and alpha 1-3-galactosyltransferase)
- NOTCH2 (notch receptor 2)
- PKD2 (polycystin 2, transient receptor potential cation channel)
- TSC2 (TSC complex subunit 2)
- VHL (von Hippel-Lindau tumor suppressor)
- SRL (sarcalumenin)
- MTOR (mechanistic target of rapamycin kinase)

Gene list: Hepatic cystic hamartoma
